Organism: Homo sapiens
Source: Harmonizome dataset GO Molecular Function Annotations 2015
Set type: molecular function

Genes (652):
ACTN1 ACTN2 ACTN3 ACTN4 ADAM8 ADAMTS13 ADGRE1 ADGRE2 ADGRE3 ADGRE5 ADGRL4 ADGRV1 AGRN AIF1 AIF1L ALOX15B AMY2A ANKEF1 ANXA1 ANXA10 ANXA11 ANXA13 ANXA2 ANXA3 ANXA4
ANXA5 ANXA6 ANXA7 ANXA8 ANXA8L1 ANXA9 AOC1 AOC3 APCS ARSA ASPH ASPN ATP2A1 ATP2A2 BGLAP BMP1 BNIP2 BRAF C1R C1S C2CD4A C2CD4B C2CD5 CABP1 CABP2
CABP4 CABP5 CABP7 CABS1 CABYR CACNA1B CACNA1E CALB1 CALB2 CALML3 CALML4 CALML5 CALML6 CALN1 CALR CALR3 CALU CAMKK2 CANT1 CANX CAPN1 CAPN11 CAPN12 CAPN13 CAPN14
CAPN2 CAPN3 CAPN8 CAPN9 CAPNS1 CAPNS2 CAPS CAPS2 CAPSL CASQ1 CASQ2 CBL CBLB CBLC CCBE1 CCDC47 CD248 CD69 CD93 CDH1 CDH10 CDH11 CDH12 CDH13 CDH15
CDH16 CDH17 CDH18 CDH19 CDH2 CDH20 CDH22 CDH23 CDH24 CDH26 CDH3 CDH4 CDH5 CDH6 CDH7 CDH8 CDH9 CDHR1 CDHR2 CDHR3 CDHR4 CDHR5 CDK5R1 CELSR1 CELSR2
CELSR3 CETN1 CETN2 CETN3 CGREF1 CHP1 CHP2 CIB1 CIB2 CIB3 CIB4 CLEC3B CLGN CLSTN1 CLSTN2 CLSTN3 CLXN COMP CPNE6 CPS1 CRACR2A CRACR2B CRB1 CRB2 CRELD1
CRELD2 CRNN CRP CRTAC1 CSN2 CUBN DAG1 DCHS1 DCHS2 DGKA DGKB DGKG DHH DLK2 DLL1 DLL4 DMP1 DNAH7 DNASE1L2 DNASE1L3 DNER DOC2A DOC2B DRC8 DSC1
DSC2 DSC3 DSG1 DSG2 DSG3 DSG4 DSPP DST DUOX1 DUOX2 DYSF EDEM1 EDEM2 EDEM3 EDIL3 EFCAB11 EFCAB12 EFCAB14 EFCAB3 EFCAB5 EFCAB6 EFCAB7 EFCAB9 EFCC1 EFEMP1
EFEMP2 EFHB EFHC1 EFHC2 EFHD1 EFHD2 EGF EGFL6 EGFL7 EGFL8 EHD1 EHD2 EHD3 EHD4 EML1 ENPP1 ENPP2 EPDR1 EPS15 EPS15L1 ESYT2 EYS F10 F2 F7
F9 FAM20C FAT1 FAT2 FAT3 FAT4 FBLN1 FBLN2 FBLN5 FBLN7 FBN1 FBN2 FBN3 FKBP10 FKBP14 FKBP7 FKBP9 FLG FLG2 FREM2 FSCB FSTL1 FSTL4 FSTL5 GALNT3
GAS6 GCA GCH1 GNPTAB GPD2 GRIN1 GSN GUCA1A GUCA1B GUCA1C HEG1 HMCN1 HPCA HPCAL1 HPCAL4 HPGDS HRC HRNR HSP90B1 HSPA5 IHH IQGAP1 ITGB1BP2 ITIH1 ITSN1
ITSN2 JAG1 JAG2 KCNIP1 KCNIP2 KCNIP3 KCNIP4 LALBA LCP1 LDLR LETM1 LPCAT1 LPCAT2 LRP1 LRP1B LRP2 LRP4 LRP8 LTBP1 LTBP2 LTBP3 LTBP4 MACF1 MAN1A1 MAN1A2
MAN1B1 MAN1C1 MASP1 MASP2 MATN2 MBL2 MCFD2 MCTP1 MCTP2 MEGF6 MEGF8 MELK MEX3B MGMT MGP MICU1 MICU2 MICU3 MMP1 MMP10 MMP11 MMP12 MMP13 MMP14 MMP15
MMP16 MMP17 MMP19 MMP20 MMP21 MMP24 MMP25 MMP27 MMP28 MMP3 MMP8 MYL1 MYL10 MYL11 MYL12A MYL12B MYL2 MYL3 MYL4 MYL5 MYL6 MYL6B MYL7 MYL9 MYO5A
NCALD NCAN NCS1 NDUFAB1 NECAB1 NECAB2 NECAB3 NELL1 NELL2 NID1 NID2 NIN NINL NKD1 NKD2 NOL3 NOTCH1 NOTCH2 NOTCH3 NOTCH4 NOX5 NPNT NRXN1 NUCB1 NUCB2
OC90 OCM OCM2 OIT3 OTOF P4HTM PADI1 PADI2 PADI3 PADI4 PADI6 PCDH1 PCDH10 PCDH11X PCDH11Y PCDH12 PCDH15 PCDH17 PCDH18 PCDH19 PCDH20 PCDH7 PCDH8 PCDH9 PCDHA1
PCDHA10 PCDHA11 PCDHA12 PCDHA13 PCDHA2 PCDHA3 PCDHA4 PCDHA5 PCDHA6 PCDHA7 PCDHA8 PCDHA9 PCDHAC1 PCDHAC2 PCDHB1 PCDHB10 PCDHB11 PCDHB12 PCDHB13 PCDHB14 PCDHB15 PCDHB16 PCDHB2 PCDHB3 PCDHB4
PCDHB5 PCDHB6 PCDHB7 PCDHB8 PCDHB9 PCDHGA1 PCDHGA10 PCDHGA11 PCDHGA12 PCDHGA2 PCDHGA3 PCDHGA4 PCDHGA5 PCDHGA6 PCDHGA7 PCDHGA8 PCDHGA9 PCDHGB1 PCDHGB2 PCDHGB3 PCDHGB4 PCDHGB5 PCDHGB6 PCDHGB7 PCDHGC3
PCDHGC4 PCDHGC5 PCLO PDCD6 PEF1 PGS1 PITPNM2 PITPNM3 PKD1L2 PKD2 PKD2L1 PKD2L2 PKDREJ PLA2G10 PLA2G12A PLA2G12B PLA2G1B PLA2G2A PLA2G2D PLA2G2E PLA2G2F PLA2G3 PLA2G4A PLA2G5 PLCB1
PLCB2 PLCB3 PLCB4 PLCD1 PLCD4 PLCG1 PLCH1 PLCH2 PLCZ1 PLS1 PLS3 PLSCR1 PLSCR2 PLSCR3 PLSCR4 PNLIPRP1 PNLIPRP2 PON1 PPEF1 PPEF2 PPP2R3A PPP3CA PPP3CB PPP3R1 PPP3R2
PRF1 PRKCSH PROC PROCA1 PROS1 PROZ PRRG1 PRRG2 PRRG3 PRRG4 PRSS2 PRSS3 PSPH PVALB RAB11FIP3 RAB11FIP4 RAPGEF2 RASEF RASGRP1 RASGRP2 RASGRP3 RASGRP4 RCN1 RCN2 RCN3
RCVRN REG4 REPS1 REPS2 RET RGN RHBDL3 RHOT1 RHOT2 RPH3A RPH3AL RPTN RYR2 RYR3 S100A1 S100A10 S100A11 S100A12 S100A13 S100A14 S100A16 S100A2 S100A3 S100A4 S100A5
S100A6 S100A7 S100A7A S100A8 S100A9 S100B S100G S100P S100Z SCGN SCIN SCUBE1 SCUBE2 SCUBE3 SDF4 SELENON SGCA SGCE SHH SLC24A2 SLC25A12 SLC25A13 SLC25A23 SLC25A24 SLC25A25
SLIT1 SLIT2 SLIT3 SMOC1 SMOC2 SNCA SNCB SNED1 SPARC SPARCL1 SPATA21 SPOCK1 SPOCK2 SPOCK3 SPTA1 SPTAN1 SRI SRR STIM1 STIM2 SULF1 SULF2 SUSD1 SVEP1 SWAP70
SYT1 SYT10 SYT11 SYT12 SYT13 SYT14 SYT16 SYT17 SYT2 SYT3 SYT4 SYT5 SYT6 SYT7 SYT8 SYT9 SYTL1 SYTL2 SYTL3 SYTL4 SYTL5 TBC1D8B TBC1D9 TBC1D9B TC2N
TCHH TESC TGM3 THBD THBS1 THBS2 THBS3 THBS4 TLL1 TLL2 TNNC1 TNNC2 TPD52 TPM4 TPO TPT1 TTN TTYH1 UMOD UMODL1 USP32 VCAN VIL1 VLDLR VSNL1
VWCE ZZEF1

Set: calcium ion binding
Interacting selectively and non-covalently with calcium ions (Ca2+). (Gene Ontology, GO_0005509)
Link: http://amigo.geneontology.org/amigo/term/GO:0005509
